laminin-311 trimer
Homo sapiens, Gene Ontology annotations

A laminin complex composed of alpha3, beta1 and gamma1 polypeptide chains.

Identifier: GO:0005611
Synonyms: laminin-311 complex; laminin-6 complex; laminin-6A complex
Parent terms: is a laminin trimer
Aspect: cellular component
Evidence codes: IEA electronic annotation; TAS traceable author statement

Genes annotated directly (3):
- LAMA3 (laminin subunit alpha 3): part of, TAS PMID:21421915; IEA
- LAMB1 (laminin subunit beta 1): part of, TAS PMID:21421915; IEA
- LAMC1 (laminin subunit gamma 1): part of, TAS PMID:21421915; IEA
